peptidyl-tyrosine dephosphorylation
Arabidopsis thaliana, Gene Ontology annotations

The removal of phosphoric residues from peptidyl-O-phospho-tyrosine to form peptidyl-tyrosine.

Identifier: GO:0035335
Parent terms: is a protein dephosphorylation
Aspect: biological process
Evidence codes: IDA direct assay

Genes annotated directly (2):
- AT3G09970 (Calcineurin-like metallo-phosphoesterase superfamily protein): acts upstream of or within, IDA PMID:26742850
- PEN2: acts upstream of or within, IDA PMID:21864294
